# ascospore wall

Organism: Schizosaccharomyces pombe
Source: Gene Ontology annotations
Aspect: cellular component
Evidence codes: HDA high-throughput direct assay; IBA biological aspect of ancestor; IDA direct assay

The specialized cell wall of the ascospore (spore), which is the product of meiotic division. Examples of this component are found in Fungi.

Genes annotated directly (4):
- mok14 (spore wall alpha-1,4-glucan synthase, meiotic Mok14): is active in, IDA PMID:16420355; IBA
- meu10 (GPI-anchored protein Meu10): is active in, IDA PMID:11895484
- ags1 (cell wall alpha-1,3-glucan synthase Ags1): is active in, IDA PMID:22891259; IBA
- mde10 (ADAM family peptidase Mde10): is active in, HDA PMID:10759889; IDA PMID:14871934

Further genes annotated to more specific terms (2):
- isp3 (protein isp3)
- rgf2 (RhoGEF for Rho1 Rgf2)

Identifier: GO:0005619
Parent terms: is a fungal-type cell wall; is a spore wall
Child terms with annotated genes: inner layer of spore wall (1); Isp3 layer of spore wall (1)
